Organism: Homo sapiens
Source: GenCC gene-disease validity submissions

Genes (1):
- TPRN (taperin): strong (autosomal recessive, Labcorp Genetics (formerly Invitae)) PMID:20170898 PMID:20170899; strong (autosomal recessive, PanelApp Australia) PMID:19603065 PMID:20170898; definitive (autosomal recessive, G2P) PMID:20170898 PMID:20170899

Disease: autosomal recessive nonsyndromic hearing loss 79
Identifier: MONDO:0013215
